Organism: Homo sapiens
Source: ChEA3 tissue library, colon
Content: genes co-expressed with the factor in samples of this tissue

Co-expressed genes (300):
RP11-154D6.2, RAB6C-AS1, CLVS1, PCSK1N, PCDHB1, SUMF1, SENP8, SLC60A2P1, RP5-878I13.1, SPDEF, IL31RA, ZNF397, RP11-1021N1.1, LYPD4, TIMM10B, RP11-16L9.1, PNLIPRP2, C9orf85, RP5-862P8.3, Z97634.3, PPM1N, TFF3, LRRC37A5P, ATP5PO, CTB-134H23.3,
DHRS7B, SIK3, AC108479.2, MTCO1P15, TMX2-CTNND1, WFDC2, SMIM22, CNNM2, LTC4S, COX7A2, UQCR10, IGKV1-12, MAIP1, HEATR3, KRT8P50, AC006509.7, SUCLA2P3, TYROBP, VRK3, GDPGP1, METTL25, NEUROD2, TMEM126A, CTSC, NPM1P39,
RPL15P18, RPS15AP6, DPH6, TMEM25, GSTP1, TADA2A, SKIDA1, CFAP68, PPP2R1B, PDCL, IL9R, ABCC12, ZNF429, RP11-388B24.4, PEX11G, MED31, RMDN2, BOLA2B, NCBP2AS2, SWSAP1, NALF1, HAGH, BCDIN3D, YWHAZP4, NOG,
FAT3, SPATA17, RP11-592N21.1, NMNAT1, HGH1, KRT8P34, IL2RG, ZSWIM4, LEMD3, TMED9, MRPS18C, RXRG, AC096664.1, GAPDHP61, CASP9, GAPDHP70, KRTCAP2, GAPDHP40, HS3ST6, SPTSSA, C2orf15, RNF181, TMA16, TPM3P1, HSD17B10,
C16orf89, LRPAP1, DDX43, ANXA2P2, GAPDHP2, GABBR2, ARV1, EFNA4, THAP7, IGFALS, IKBKB, NUBPL, HCG4P8, CDNF, SPSB1, CHMP2B, RPSAP18, RP11-567M21.3, GOSR1, C19orf25, WDR20, PABPN1, PLA2G10, DPP3, CLEC16A,
IMP3, KRT18P9, KRT8P46, ATP1A4, SIGLEC11, RPL36AL, ZNF273, C15orf61, XYLB, KCNK15, SLC7A4, TLDC2, DHRS7, MED30, CIB1, RWDD3, SSBP2, NUDT8, KLHL32, LGMN, ZBTB49, DHRSX, ENPP6, RP11-599B13.6, MSS51,
RP11-2I17.1, MTCO2P12, AGK, IGHMBP2, HMGN5, RPL7P59, SMUG1, MGST2, CNGA1, POGLUT1, BCKDHA, EYA3, TMEM238L, SNAP23P1, ATP6V1G1, NKX3-1, SPATC1L, TZMP1, GFRA3, COX7B, RP11-107F6.4, COX16, PRRT3, RIC8B, CREB3L4,
PHB1P10, CSTF1, BLNK, LNX1, FKBP7, PTGER2, NUDT6, NDUFC1, CCL2, C11orf52, ABHD14A-ACY1, EIF1, ABI3, NPAT, NCALD, FAAH, U2AF1, PLD5, ZMAT5, RNF121, RP11-220D10.1, SNAPC5, DIO3, RPSAP48, TEFM,
LRRC47, KRT84, ACBD3, SFN, ZNF596, TSLIG3C, KIAA0513, TBL2, SPIN2B, RP4-775C13.1, KRT8P37, NTNG1, TRAPPC5, ZDHHC4, CNKSR2, PMS2P7, HSD17B1, CXorf38, MRPS6, FRG1KP, RNASEL, FMOD, GAPDHP63, GRID2IP, KRT18P34,
PRR34, SYT14, MED19, HIC1, C8orf88, OSTCP1, RP11-439L8.2, CRBN, WDR93, SLITRK2, CA10, ZNF43, ACTL10, CLYBL, SLC35E4, R3HCC1L, DYNLT2B, CSMD1, IL1R2, GOT2, SLC52A3, PCDHGA5, SGSM1, ABCC6P1, NDUFB2,
CD58, PDE6G, PRMT7, RAB19, PCDH19, LRRC4C, MARK2, MRPL32, VPS37B, ACOX3, ACTR3C, RAD52, TMPRSS4, EEF1A1P24, TMEM11, CRIPTO3, GOLGA2P10, APOBEC3D, COX8A, RIC3, PRIMPOL, SHPK, MIXL1, PET117, MED29,
TOR1A, AIG1, NDRG2, SLC26A6, OCEL1, GLYATL3, WDR48, TUBAL3, TAF1B, CLCA4, OCIAD2, SMIM12, LRRC74B, NEK8, DCTPP1, AC009967.3, KRT8P2, CEP43, CARF, RBM45, GGT6, ACTRT1, ZNF702P, HINT2, MYL12B

Transcription factor: RFX6 (regulatory factor X6)
